positive regulation of striated muscle tissue development
Canis lupus familiaris, Gene Ontology annotations

Any process that activates or increases the frequency, rate or extent of striated muscle development.

Identifier: GO:0045844
Synonyms: up regulation of striated muscle development; up-regulation of striated muscle development; upregulation of striated muscle development
Parent terms: is a regulation of striated muscle tissue development; is a positive regulation of muscle organ development; is a positive regulation of muscle tissue development
Regulates: positively regulates striated muscle tissue development
Child terms with annotated genes: positive regulation of skeletal muscle tissue development (9)
Aspect: biological process
Evidence codes: IEA electronic annotation

Genes annotated directly (1):
- MRTFB (myocardin related transcription factor B): involved in, IEA

Further genes annotated to more specific terms (9):
- ACTN3 (actinin alpha 3)
- CTNNB1 (catenin beta 1)
- LMOD3 (leiomodin 3)
- MYF5 (myogenic factor 5)
- MYF6 (myogenic factor 6)
- MYOD1 (myogenic differentiation 1)
- MYOG (myogenin)
- SHOX2 (SHOX homeobox 2)
- WNT3A (Wnt family member 3A)
